abnormal bleeding
Homo sapiens, Harmonizome dataset HPO Gene-Disease Associations

Link: http://compbio.charite.de/hpoweb/showterm?id=HP:0001892
Set type: phenotype
Association: gene-phenotype associations by mapping disease genes to disease phenotypes
Measurement: association by data aggregation

Genes (261):
ABCC6, ABCG5, ABCG8, ACP2, ACP5, ACTN1, ACVRL1, ADA2, ADAM17, ADAMTS2, AGGF1, AIP, AKT1, ALDOB, ALPL, ANKRD26, ANO6, APC, APOE, APP, ARHGAP31, ARMC5, ARVCF, ATOH7, ATP7A,
ATRX, BEST1, BLOC1S3, BMPR1A, C2, C4A, CAPN5, CBS, CD19, CD36, CD81, CHST14, CISD2, CLCN7, COL1A1, COL1A2, COL3A1, COL4A1, COL4A2, COL5A1, COL5A2, COMT, CPT2, CR2, CST3,
CTC1, CTLA4, CTNNB1, CYP7B1, DKC1, DNM2, DOCK6, DOCK8, DTNBP1, ENG, EOGT, EPCAM, EPOR, ETHE1, F10, F11, F13A1, F13B, F2, F5, F7, F8, F9, FAH, FANCA,
FANCC, FANCD2, FANCE, FCGR2C, FERMT1, FERMT3, FGA, FGB, FGG, FKBP14, FN1, FZD4, G6PC1, GATA1, GATA2, GBA1, GCDH, GDF2, GFI1B, GGCX, GNAQ, GNAS, GP1BA, GP1BB, GP6,
GP9, GREM1, HBA1, HBA2, HIRA, HLA-B, HLA-DPB1, HOXA11, HPGD, HPS1, HPS3, HPS5, HPS6, HSD3B7, ICOS, IKBKG, IL10, IL10RA, IL12RB2, IL23R, ITGA2, ITGA2B, ITGB3, IVD, JAK2,
KIF1B, KIT, KLLN, KRAS, KRIT1, KRT14, KRT5, LBR, LMAN1, LRBA, LRP5, LRRFIP2, LYST, MASTL, MCFD2, MEFV, MLH1, MLH3, MMUT, MPI, MPL, MS4A1, MSH2, MSH6, MT-CO1,
MT-CO2, MT-CO3, MT-ND1, MT-ND4, MT-ND5, MT-ND6, MT-TF, MT-TH, MT-TL1, MT-TQ, MT-TS1, MT-TS2, MT-TW, MTAP, MVK, MYD88, MYH9, NBEAL2, NFIX, NFKB2, NLRP3, NOD2, NOTCH1, NOTCH3, OCLN,
P2RY12, PCCA, PCCB, PDCD10, PDE11A, PDGFB, PDGFRA, PDGFRB, PEPD, PEX12, PIK3CA, PLAU, PLEC, PLOD1, PLOD3, PMS1, PMS2, PRDM5, PRKACA, PRKAR1A, PRKCD, PRKCSH, PRLR, PROC, PROS1,
PRTN3, PTEN, PTPN11, PTPN22, RAB27A, RASGRP2, RB1, RBPJ, RET, RHBDF2, RIN2, RTEL1, RUNX1, SCARB2, SDHA, SDHB, SDHC, SDHD, SEC63, SERPINE1, SERPINF2, SH2B3, SLC20A2, SLC2A10, SLC39A13,
SLCO2A1, SMAD3, SMAD4, SNAP29, SNX10, STAT4, STIM1, STK11, TBX1, TBXAS1, TCIRG1, TEK, TERT, TET2, TGFB2, TGFBR2, TINF2, TLR4, TNFRSF13B, TNFRSF13C, TNFRSF1A, TNFSF11, TNFSF12, TNXB, TREX1,
TSC1, TSC2, UFD1, VHL, VKORC1, VPS33B, VWF, WAS, WFS1, WIPF1, ZNF469
